# leukemia inhibitory factor receptor activity (GO:0004923)

Organism: Mus musculus
Source: miEAA, GO Annotations indirect mature

microRNAs (32):
mmu-miR-1199-5p mmu-miR-27a-3p mmu-miR-466l-5p mmu-miR-466a-5p mmu-miR-1896 mmu-miR-717 mmu-miR-1198-5p mmu-miR-362-3p mmu-miR-466d-5p mmu-miR-673-5p mmu-miR-130a-3p mmu-miR-24-3p mmu-miR-144-3p mmu-miR-3097-3p mmu-miR-511-3p mmu-miR-5099 mmu-miR-301b-3p mmu-miR-466e-5p mmu-miR-142a-3p mmu-miR-1187 mmu-miR-431-5p mmu-miR-425-5p mmu-miR-466p-5p mmu-miR-128-3p mmu-miR-466k
mmu-miR-669e-5p mmu-miR-1934-5p mmu-miR-466i-5p mmu-miR-27b-3p mmu-miR-149-5p mmu-miR-329-3p mmu-miR-713
